ANGPTL3 (Homo sapiens): relations recorded in curated interaction databases

ANGPTL3 interacts with ANGPTL8 (IntAct) [PMID 23150577]; BIRC6 (IntAct/BioGRID) [PMID 28514442, 33961781]; CCDC91 (IntAct/BioGRID) [PMID 28514442, 33961781]; DDX39A (BioGRID) [PMID 32393512]; FBXO28 (IntAct/BioGRID) [PMID 28514442, 33961781]; GULP1 (IntAct/BioGRID) [PMID 28514442, 33961781]; HNF1A (BIND) [PMID 14988562]; ITGAV (IntAct) [PMID 11877390]; LPL (IntAct) [PMID 19028676, 19318355]; UBC (BioGRID) [PMID 23314748].